pyruvate dehydrogenase complex
Caenorhabditis elegans, Gene Ontology annotations

A multi-enzyme complex that catalyzes the oxidative decarboxylation of pyruvate to form acetyl-CoA. The complex comprises multiple copies of three enzymes referred to as E1, E2 and E3: pyruvate dehydrogenase (E1, which may be a homodimer or a heterotetramer of two alpha and two beta subunits, depending on species), dihydrolipoamide S-acetyltransferase (E2), and dihydrolipoamide dehydrogenase (E3). Additional proteins may also be present.

Identifier: GO:0045254
Synonyms: pyruvate dehydrogenase complex (lipoamide)
Parent terms: is a alpha-ketoacid dehydrogenase complex; is a acetyltransferase complex
Aspect: cellular component
Evidence codes: IBA biological aspect of ancestor; IEA electronic annotation

Genes annotated directly (4):
- dlat-1 (Dihydrolipoyllysine-residue acetyltransferase component of pyruvate dehydrogenase complex, mitochondrial): part of, IEA; IBA
- dlat-2 (2-oxoacid dehydrogenase acyltransferase catalytic domain-containing protein): part of, IEA; IBA
- pdha-1 (Pyruvate dehydrogenase E1 component subunit alpha;putative pyruvate dehydrogenase E1 component subunit alpha, mitochondrial): part of, IBA
- pdhb-1 (Pyruvate dehydrogenase E1 component subunit beta, mitochondrial): part of, IBA
